ZNF343 (zinc finger protein 343)
Homo sapiens, ChEA3 tissue library, all tissues

Content: genes co-expressed with the factor in samples of this tissue

Co-expressed genes (300):
RP11-747H12.5, DNAAF2, POLR1B, POLR3DP1, DUSP5P1, TRPV1, NEUROG3, CCDC110, LASP1NB, CTD-2014N11.1, MROH9, SCB-64M4.1, ZNF292, RP11-22B10.3, EN2, LHCGR, TAS2R3, SORCS3, APLF, TPSP2, ZNF782, IL7, TMEM212, RP11-1J11.1, RP11-109N23.5,
LEO1, XKR6, RP11-484L7.2, RP11-367O10.1, KRT18P13, RP11-708L7.9, RP11-134E15.1, RP11-643G16.4, CDC14B, RP5-961K14.1, RP11-562A8.1, WDR17, BMS1P13, ACBD7, NDST4, HOXA11, BNC2, AC069063.2, RBM22P2, ATP5F1AP3, RP11-570G20.1, SLC9A4, BAP1, C1QTNF9, GOLM2,
ZNF23, TMEM35A, CCDC127, TCEA1P4, NSG1, KRTAP26-1, RP11-381O7.3, KCNU1, GDPGP1, FBXL17, SMARCE1P5, PRDM6, KRT18P20, SNAPC3, RPS10P18, LGR5, CLN5, SOX11, RP13-395E19.4, RP11-193F5.4, EDEM3, NRXN1, RP11-1348G14.1, ONECUT2, RP11-757H14.2,
REM1, AC073065.3, MORF4L2, PPIAP30, FAM231D, UBE3D, ZNF804A, ZFP64, FSD1L, ZNF548, TDRKH, MTND4P30, HLA-DQB2, GINM1, AGMAT, HS3ST1, RP11-214K3.25, AC013399.3, ZSCAN2, FAM27D1, PLA2G4C, SSMEM1, KAT7, MTAP, AC013470.6,
RASA4DP, CTXN2, RP11-455G16.1, TBC1D8B, AC006449.1, AC006449.2, NAA40, AGO3, ZNF157, BTBD9, SNX27, PCDHA7, ZNF26, PEX13, DPP3, CRYBA1, FAM86KP, GTF2H3, FADS3, RSU1P2, AP006285.1, AP006285.2, CRYBB2, ATP11A, OR2A1,
SINHCAFP3, ZNF329, RAD54L2, RP11-96C23.11, AC010886.2, CEP15, RNFT2, WNT9B, PEG3, AC004019.10, SLC13A5, ASIC2, RP11-1016B18.1, SFXN1, CTD-2620I22.2, PGM2L1, PHKA2, ATRX, WDR59, ZNF887P, RNF222, SLCO1A2, SCN9A, LIN52, ZNF785,
SIGLEC16, FBXO36, VENTXP4, EXD2, BRINP1, THOC5, FAM204BP, ZIK1P1, TSLIG3C, BPIFB2, IYD, NIFKP4, RP11-638I8.1, CNOT4, EDIL3, SCN1A, FAM228B, RP11-697E2.6, RP11-335G20.7, ING5, RP11-460I13.6, LINC02210, ASB18, ADRA1A, AC092835.2,
MMP21, APOOL, VPS37A, MSMO1, TTC31, REV3L, NUDT11, HECW1, FBXO42, RAB40AL, CHAF1B, RP11-37J13.1, NUP42, ARL17A, KCNH7, CFAP97, ING2, SLC19A4P, ATRIP, ZNF493, SPACA6, ZNF793, SPPL3, ELFN1, ACVR2A,
ZNF713, HERC2P5, AKAP9, PRKN, RELN, ELP1, TRAV41, ZNF585A, NEMP2, MTND1P10, KPNA5, DDX50P1, NXPH3, RP1-34L19.1, AUH, RP11-586D19.1, ZNF382, CGB2, SMIM19, DLAT, CEP250, TMEM232, REV1, DNASE1, C5orf15,
SNTG1, RAD51B, SLC35E3, DET1, EMSY, S1PR2, AC006486.9, SPATA33, CEP170P1, TTC21B, HMGB1P47, VPS16, KLB, YTHDC2, SPATA4, IZUMO2, PDE6C, TRAJ54, RP11-358L22.2, MATN3, CENATAC, MMAB, HERC2P8, FRY, AC027612.6,
IDI1, VWA5B1, WRAP73, CRACR2A, FGF19, SEC23A, RP11-3L10.3, IGFBP1, SANBR, TNKS, GPS2P1, NCMAP, PSPN, BACH2, TTC17, UGGT2, KLHL24, ZNF614, ZNF512, ZNF397, RP4-701O16.5, CCDC77, RP11-383G6.4, NSD3, SMYD4,
IL1RAPL1, RP11-203I2.2, LONP2, GNG4, PMPCAP1, RP11-397E7.4, ADAMTSL3, ZKSCAN3, SLC4A7, ZBTB20, RPS15AP40, TMEM45A, HMGN1P24, ZNF80, MINDY2, MIPOL1, ZDHHC13, SLIRP-OT1, KRABD4, MAB21L1, ITIH2, PI4KAP2, OR10V3P, NICOL1, ZNF549
